GO0048747 muscle fiber development
Rattus norvegicus, miEAA, miRWalk GO mature

microRNAs (1):
- rno-miR-1-3p
